Organism: Homo sapiens
Source: Gene Ontology annotations
Aspect: biological process
Evidence codes: IEA electronic annotation

Genes annotated directly (1):
- MAP2K4 (mitogen-activated protein kinase kinase 4): involved in, IEA

Further genes annotated to more specific terms (1):
- PRNP (prion protein (Kanno blood group))

GO term: smooth muscle cell apoptotic process
Any apoptotic process in a smooth muscle cell. Smooth muscle consists of non-striated, elongated, spindle-shaped cell found lining the digestive tract, uterus, and blood vessels.
Identifier: GO:0034390
Synonyms: apoptosis of smooth muscle cells; programmed cell death of smooth muscle cells by apoptosis; programmed cell death, smooth muscle cells; SMC apoptosis; smooth muscle cell programmed cell death by apoptosis
Parent terms: is a muscle cell apoptotic process
Child terms with annotated genes: vascular associated smooth muscle cell apoptotic process (1)
